WDR17 (Homo sapiens): relations recorded in MSigDB transcription factor motif sets

WDR17 has its expression controlled by MAX; MIF; MYC; RFX1.